Organism: Homo sapiens
Source: Enrichr library BioPlex 2017
Set type: proteins that physically interact with the named protein or belong to its complex
Resource: http://bioplex.hms.harvard.edu/

Genes (22):
- ATP1B3 (ATPase Na+/K+ transporting subunit beta 3)
- ATP1B4 (ATPase Na+/K+ transporting family member beta 4)
- B3GNT2 (UDP-GlcNAc:betaGal beta-1,3-N-acetylglucosaminyltransferase 2)
- BTNL8 (butyrophilin like 8)
- CD1E (CD1e molecule)
- DEFA1 (defensin alpha 1)
- DKKL1 (dickkopf like acrosomal protein 1)
- IL17RC (interleukin 17 receptor C)
- LGALS8 (galectin 8)
- NCEH1 (neutral cholesterol ester hydrolase 1)
- PCDH20 (protocadherin 20)
- PCDHGA5 (protocadherin gamma subfamily A, 5)
- PSG8 (pregnancy specific beta-1-glycoprotein 8)
- PTCH1 (patched 1)
- SLAMF1 (signaling lymphocytic activation molecule family member 1)
- ST8SIA4 (ST8 alpha-N-acetyl-neuraminide alpha-2,8-sialyltransferase 4)
- SUSD4 (sushi domain containing 4)
- TAFAZZIN (tafazzin, phospholipid-lysophospholipid transacylase)
- TMED6 (transmembrane p24 trafficking protein 6)
- TMPRSS11B (transmembrane serine protease 11B)
- TNFSF13B (TNF superfamily member 13b)
- TSPAN11 (tetraspanin 11)

Set: ITGA7
